dystroglycan complex
Rattus norvegicus, Gene Ontology annotations

A protein complex that includes alpha- and beta-dystroglycan, which are alternative products of the same gene; the laminin-binding component of the dystrophin-associated glycoprotein complex, providing a link between the subsarcolemmal cytoskeleton (in muscle cells) and the extracellular matrix. Alpha-dystroglycan is an extracellular protein binding to alpha-laminin and to beta-dystroglycan; beta-dystroglycan is a transmembrane protein which binds alpha-dystroglycan and dystrophin.

Identifier: GO:0016011
Parent terms: is a plasma membrane protein complex; part of dystrophin-associated glycoprotein complex
Child terms with annotated genes: sarcoglycan complex (6)
Aspect: cellular component
Evidence codes: IBA biological aspect of ancestor; IEA electronic annotation; ISO sequence orthology

Genes annotated directly (1):
- Dag1 (dystroglycan 1): part of, IBA; IEA; ISO

Genes annotated directly: part of, ISO (4):
- Sgcd (sarcoglycan, delta)
- Sgcg (sarcoglycan, gamma)
- Sgca (sarcoglycan, alpha)
- Sgcb (sarcoglycan, beta)

Further genes annotated to more specific terms (2):
- Sgce (sarcoglycan, epsilon)
- Sgcz (sarcoglycan zeta)
